inositol-1,3,4,5-tetrakisphosphate 5-phosphatase activity
Candidozyma auris, Gene Ontology annotations

Catalysis of the reaction: 1D-myo-inositol 1,3,4,5-tetrakisphosphate + H2O = 1D-myo-inositol 1,3,4-trisphosphate + phosphate.

Identifier: GO:0052659
Synonyms: D-myo-inositol (1,3,4,5)-polyphosphate 5-phosphatase activity; Ins(1,3,4,5)P(4) 5-phosphatase activity; Ins(1,3,4,5)P4 5-phosphatase activity
Parent terms: is a inositol-polyphosphate 5-phosphatase activity; is a inositol tetrakisphosphate phosphatase activity
Aspect: molecular function
Evidence codes: IEA electronic annotation

Genes annotated directly (1):
- B9J08_004734: enables, IEA
